Disease: Allan-Herndon-Dudley syndrome
Species: Xenopus tropicalis
Database: Alliance of Genome Resources disease annotations
Description: A syndrome that has material basis in mutation in the MCT8 gene on chromosome Xq13.
Identifier: DOID:0050631
Synonyms: AHDS; Allan-Herndon syndrome; MCT8 (SLC16A2)-specific thyroid hormone cell transporter deficiency; mental retardation and muscular atrophy; Monocarboxylate Transporter 8 (Mct8) Deficiency; Monocarboxylate transporter-8 deficiency
Parent terms: is a X-linked recessive disease; is a syndrome; is a muscular atrophy; is a Muscle Hypotonia; is a X-Linked Intellectual Developmental Disorders
Evidence codes: IEA electronic annotation

Associated genes (1):
- slc16a2 (solute carrier family 16, member 2 (thyroid hormone transporter)): implicated via orthology, IEA based on SLC16A2 (Hsa), Slc16a2 (Mmu), slc16a2 (Dre)
